Acyltransferases (AT)
Drosophila melanogaster, FlyBase gene groups

Identifier: FBgg0001168
Parent terms: subgroup of Transferases (TRFS)
Child terms with annotated genes: Unclassified acyltransferases (AT-U) (1); Aminoacyltransferases (AAGT) (205); Non-aminoacyl acyltransferases (NAAAT) (175); Acyl to alkyl acyltransferases (AAKGT) (4)

Unclassified acyltransferases (AT-U) (1):
CG9147

Aminoacyltransferases (AAGT) (205):
ari-1, ari-2, Ate1, Atg10, Atg12, Atg3, Atg5, ben, bon, Bre1, Bruce, Cbl, cerv, CG10254, CG10761, CG10862, CG10916, CG11360, CG11414, CG12099, CG12362, CG12477, CG1317, CG13344, CG13442,
CG13481, CG13605, CG13994, CG14435, CG14646, CG14739, CG14983, CG15141, CG15286, CG15814, CG16781, CG17019, CG17030, CG17329, CG17717, CG17721, CG17991, CG2218, CG2574, CG2617, CG2681, CG2924, CG2991, CG31642, CG31807,
CG31835, CG32413, CG32847, CG33144, CG33552, CG3356, CG34308, CG34375, CG3473, CG3526, CG3894, CG40045, CG4080, CG42299, CG42300, CG4238, CG42585, CG43058, CG4325, CG44271, CG4502, CG5087, CG5334, CG5347, CG5440,
CG5555, CG5823, CG6168, CG6179, CG6923, CG7220, CG7326, CG7376, CG7656, CG7694, CG7747, CG8141, CG8188, CG8419, CG9014, CG9855, Cnot4, ctrip, dgrn, Diap1, Diap2, dnr1, dor, dx, eff,
elfless, elgi, Fancl, gol, gzl, Hakai, HDAC4, Hecw, HERC2, Herc4, hiw, HUWE1, hyd, I-3, Iru, isoQC, Kaz, Kcmf1, Kpc1, lmgA, Ltn1, LUBEL, lwr, mdlc, mei-P26,
mib1, mib2, Mkrn1, Mrgn1, msl-2, Mul1, mura, mus302, narya, Nedd4, nenya, neur, Neurl4, nopo, Nse1, Nup358, park, Pex10, Pex12, Pex2, Pits, Pli, poe, POSH, Prp19,
QC, qjt, Rabex-5, Rchy1, Rnf11, Rnf146, RNF220, Roc1a, Roc1b, Roc2, roq, Sce, sina, sinah, sip3, Smurf, snama, snky, sordd1, sordd2, Sou, sr, stc, STUB1, Su(dx),
Su(var)2-10, Taf1, tey, Tg, tn, tna, Topors, Traf6, Trc8, Trim9, Ubc10, Ubc2, Ubc4, Ubc6, Ubc7, Ubc84D, Ubc87F, UbcE2H, UbcE2M, Ube3a, Ube4A, Ube4B, Ubr1, Ubr3, Ufc1,
Ufd4, Ufl1, vih, vilya, Vps11

Non-aminoacyl acyltransferases (NAAAT) (175):
AANATL2 AANATL3 AANATL4 AANATL5 AANATL6 AANATL7 Acat1 Acat2 AgmNAT Agpat1 Agpat2 Agpat3 Agpat4 Alas app Atac2 Atat Baldspot beg bond CG10182 CG10183 CG10344 CG11353 CG12170
CG12560 CG12990 CG13029 CG13325 CG1407 CG14204 CG14205 CG14219 CG14615 CG15155 CG15450 CG15628 CG16723 CG16904 CG17075 CG17195 CG17196 CG17197 CG17198 CG17287 CG17375 CG17597 CG17681 CG17707 CG17821
CG18542 CG18609 CG18810 CG18858 CG1894 CG1941 CG1946 CG2938 CG30008 CG30471 CG3106 CG31141 CG31248 CG31493 CG31522 CG31523 CG31683 CG31730 CG32645 CG32939 CG33110 CG33120 CG33337 CG34348 CG4210
CG42329 CG4483 CG4576 CG4676 CG4956 CG5122 CG5196 CG5214 CG5265 CG5326 CG5783 CG5880 CG5892 CG6660 CG8112 CG8314 CG8534 CG9447 CG9458 CG9459 ChAT chm CPT2 CRAT CROT
Dbct Dgat2 Dnz1 drd eco Elo68alpha Elo68beta eloF Elovl7 Elp3 enok FASN1 FASN2 FASN3 frj Gcat Gcn5 Glyat Gnpat Gnpnat Gpat4 Hat1 Hgsnat Hip14 l(1)G0020
lace Lipt1 Lipt2 lky LPCAT mdy mino Mnat9 mof Mtpbeta muc Naa20A Naa20B Naa30A Naa30B Naa40 Naa60 Naa80 nej nes Nmt oys Patsas PIG-Wa PIG-Wb
por puml rasp san schlank ScpX Sirt1 Sirt2 Sirt4 Sirt6 Sirt7 sit speck Spt-I Taf1 Taz Tcs3 Tcs4 TfIIB Tip60 vnc whd yip2 Ykt6 Zdhhc8

Acyl to alkyl acyltransferases (AAKGT) (4):
Hmgs, kdn, CG14740, ATPCL
